CAMKK2 (calcium/calmodulin dependent protein kinase kinase 2)
Homo sapiens, KEA3, PhosphoSitePlus 2021 library

Content: substrates from PhosphoSitePlus

Substrates (5):
- AKT1 (AKT serine/threonine kinase 1)
- CAMKK2 (calcium/calmodulin dependent protein kinase kinase 2)
- PRKAA1 (protein kinase AMP-activated catalytic subunit alpha 1)
- PRKAA2 (protein kinase AMP-activated catalytic subunit alpha 2)
- SIRT1 (sirtuin 1)
